Organism: Danio rerio
Source: FishEnrichr library GO Biological Process GeneRIF
Set type: genes linked to the term through PubMed papers that mention both

Genes (9):
dnaaf11 ehd1b ehd3 kif17 kif3b odad3 ruvbl1 ruvbl2 ttll3

Set: axoneme assembly (GO:0035082)
